# D-lactate dehydrogenase (cytochrome) activity

Organism: Aspergillus nidulans FGSC A4
Source: Gene Ontology annotations
Aspect: molecular function
Evidence codes: IBA biological aspect of ancestor; IEA electronic annotation

Catalysis of the reaction: (R)-lactate + 2 [Fe(III)cytochrome c] = 2 [Fe(II)cytochrome c] + 2 H+ + pyruvate.

Genes annotated directly (5):
- ANIA_01642 (FAD-binding oxidoreductase): enables, IBA
- ANIA_04792 (uncharacterized protein): enables, IBA; IEA
- ANIA_07068 (FAD-binding oxidoreductase): enables, IBA
- ANIA_08317 (putative D-lactate dehydrogenase (cytochrome)): enables, IBA
- ANIA_09066 (FAD-binding oxidoreductase): enables, IBA; IEA

Identifier: GO:0004458
Synonyms: (R)-lactate:ferricytochrome-c 2-oxidoreductase activity
Parent terms: is a oxidoreductase activity, acting on the CH-OH group of donors, cytochrome as acceptor; is a D-lactate dehydrogenase activity
